Organism: Mus musculus
Source: Gene Ontology annotations
Aspect: biological process
Evidence codes: IDA direct assay; IEA electronic annotation; IGI genetic interaction; IMP mutant phenotype

Genes annotated directly (15):
- Lama5 (laminin, alpha 5): acts upstream of or within, IMP PMID:14568553 | involved in, IEA
- Pdgfb (platelet derived growth factor subunit B): acts upstream of or within, IMP PMID:18559345
- Esrp2 (epithelial splicing regulatory protein 2): acts upstream of or within, IGI with Esrp1 PMID:26371508 | involved in, IEA
- Shh (sonic hedgehog signaling molecule): acts upstream of or within, IGI with Fgf8 PMID:15042696; IMP PMID:15042696
- Il6 (interleukin 6): acts upstream of or within, IDA PMID:11275690; IMP PMID:11275690
- Fgfr1 (fibroblast growth factor receptor 1): acts upstream of or within, IMP PMID:12421715; IMP PMID:18559345
- Tgm2 (transglutaminase 2, C polypeptide): acts upstream of or within, IMP PMID:15970210
- Fgfr2 (fibroblast growth factor receptor 2): acts upstream of or within, IMP PMID:11731698
- Bmp7 (bone morphogenetic protein 7): acts upstream of or within, IMP PMID:11731698
- Esrp1 (epithelial splicing regulatory protein 1): acts upstream of or within, IGI with Esrp2 PMID:26371508 | involved in, IEA
- Dag1 (dystroglycan 1): acts upstream of or within, IMP PMID:11798066
- Lama1 (laminin, alpha 1): acts upstream of or within, IMP PMID:11798066 | involved in, IEA
- Fgf7 (fibroblast growth factor 7): acts upstream of or within, IDA PMID:18559345
- Fgf10 (fibroblast growth factor 10): acts upstream of or within, IGI with Fgfr2 PMID:15972105; IDA PMID:18559345
- Fgf8 (fibroblast growth factor 8): acts upstream of or within, IGI with Shh PMID:15042696; IMP PMID:15063181

Further genes annotated to more specific terms (5):
- Sema3c (sema domain, immunoglobulin domain (Ig), short basic domain, secreted, (semaphorin) 3C)
- Nrp1 (neuropilin 1)
- Plxna1 (plexin A1)
- Sema3a (sema domain, immunoglobulin domain (Ig), short basic domain, secreted, (semaphorin) 3A)
- Plxnd1 (plexin D1)

GO term: branching involved in salivary gland morphogenesis
The process in which the branching structure of the salivary gland is generated and organized.
Identifier: GO:0060445
Parent terms: is a morphogenesis of a branching epithelium; part of salivary gland morphogenesis
Child terms with annotated genes: dichotomous subdivision of terminal units involved in salivary gland branching (5); branch elongation involved in salivary gland morphogenesis (2)
